Organism: Homo sapiens
Source: Harmonizome dataset GO Biological Process Annotations 2023
Set type: biological process
Association: gene-biological process associations from curated gene annotations
Measurement: association by literature curation

Genes (120):
ABCA1 AJUBA ANKRA2 ANKS1B APOE ATF7IP BAK1 BAX BBS10 BCL2L11 BID BIK BMF BRK1 CD36 CDC42 CDC42EP2 CDH5 CHAF1B CLEC7A CLU CRYAB DAB2IP DDX3X EIF2AK2
EP300 FAF1 FARP2 FBLIM1 FNIP1 FNIP2 GBA1 GFAP GNL3L GSK3B GSN HCFC1 HCK HDAC6 HJURP HRK HSF1 HSP90AA1 HSPA5 HSPA8 IAPP ICE1 IFNG IFT54 INSM1
IRGM ISL1 KIF9 LATS1 LCMT1 LGALS3 MAPK15 MMP1 MMP3 MTLN NAPA NCLN NOP53 NRG1 OPRD1 PARK7 PEX5 PINK1 PREB PRKCZ PTPN11 PYDC5 RACK1 RAF1 RALB
RB1 RHOC RIOK3 RPS3 SAR1A SAR1B SELP SEPTIN8 SEPTIN9 SH3GLB1 SLF1 SLF2 SORL1 SOST SPIDR SRC STX1B STXBP1 SUMO1 SVIP SYK TAL1 TCL1A TFIP11 TFRC
TGFB1 TGFBRAP1 TIRAP TMC8 TNF TPPP TRABD2A TRABD2B TRAF2 ULK1 VCP VEGFA VPS11 VPS16 VPS18 VPS33A VPS39 VPS41 VPS8 WARS1

Gene list: regulation of protein-containing complex assembly
Any process that modulates the frequency, rate or extent of protein complex assembly. (Gene Ontology, GO_0043254)
Link: http://amigo.geneontology.org/amigo/term/GO_0043254
